Organism: Escherichia coli K-12 MG1655
Source: iModulonDB, dataset modulome
Method: independent component analysis of an RNA expression compendium
Expression variance explained: 0.07%

Member genes:
- dmlA (b1800): D-malate/3-isopropylmalate dehydrogenase (decarboxylating) [Energy production and conversion]
- ygbJ (b2736): putative L-threonate dehydrogenase [Lipid transport and metabolism]
- ygbK (b2737): putative 3-oxo-tetronate kinase YgbK [Function unknown]
- ygbL (b2738): putative 3-oxo-tetronate 4-phosphate decarboxylase YgbL [Carbohydrate transport and metabolism]
- ygbM (b2739): putative 2-oxo-tetronate isomerase YgbM [Carbohydrate transport and metabolism]

iModulon: YgbI iModulon
Regulator: YgbI
Function: Tartrate transport and catabolism
Category: Carbon Metabolism
